Organism: Homo sapiens
Source: Probes & Drugs

Targets (8):
- NPSR1 (neuropeptide S receptor 1): biochemical pActivity 5.3
- MEN1 (menin 1): biochemical pActivity 4.4
- CHRM1 (cholinergic receptor muscarinic 1): biochemical pActivity 4.82
- KMT2A (lysine methyltransferase 2A): biochemical pActivity 4.4
- LMNA (lamin A/C): biochemical pActivity 5.2
- CYP2C9 (cytochrome P450 family 2 subfamily C member 9): biochemical pActivity 4.4
- CYP3A4 (cytochrome P450 family 3 subfamily A member 4): biochemical pActivity 4.7
- PMP22 (peripheral myelin protein 22): biochemical pActivity 4.02

Compound: GR 125487 sulfamate
